# Pregm, Blood

Organism: Mus musculus
Source: singleCellBase
Tissue: Blood

Markers, PMID 30561324 (1):
Lin-c-kit

Papers: Murine HSCs contribute actively to native hematopoiesis but with reduced differentiation capacity upon aging
